Organism: Canis lupus familiaris
Source: Gene Ontology annotations
Aspect: molecular function
Evidence codes: IBA biological aspect of ancestor; IEA electronic annotation

Genes annotated directly (4):
- ESR1: enables, IEA
- ESR2: enables, IEA
- GPER1: enables, IBA; IEA
- PDE3A (phosphodiesterase 3A): enables, IEA

GO term: nuclear estrogen receptor activity
A nuclear receptor activity regulated by estrogen binding and modulating the transcription of specific gene sets transcribed by RNA polymerase II.
Identifier: GO:0030284
Parent terms: is a nuclear steroid receptor activity
